# hsa-miR-1307-3p

Organism: Homo sapiens
Source: Harmonizome dataset MiRTarBase microRNA Targets
Set type: microRNA
Association: target gene-microRNA associations from low-throughput or high-throughput microRNA targeting studies
Measurement: association by data aggregation

Genes (13):
TNRC18, YBX1, ACTB, PHLPP1, SHANK2, PPIA, SPINDOC, SNRPA, DOCK7, SF3B5, NEK6, RPS28, ACTG1

Link: http://mirtarbase.mbc.nctu.edu.tw/php/detail.php?mirtid=MIRT035812
